# Chuvash erythrocytosis ORPHA:238557

Organism: Homo sapiens
Source: Enrichr library Orphanet Augmented 2021
Set type: genes associated with a disease
Resource: http://www.orphadata.org/

Genes (101):
- APAF1 (apoptotic peptidase activating factor 1)
- ARHGAP11B (Rho GTPase activating protein 11B)
- ARHGAP19 (Rho GTPase activating protein 19)
- ARID3A (AT-rich interaction domain 3A)
- ATAD5 (ATPase family AAA domain containing 5)
- BLM (BLM RecQ like helicase)
- BRCA2 (BRCA2 DNA repair associated)
- BRIP1 (BRCA1 interacting DNA helicase 1)
- BRPF1 (bromodomain and PHD finger containing 1)
- CASP8AP2 (caspase 8 associated protein 2)
- CBL (Cbl proto-oncogene)
- CCNT1 (cyclin T1)
- CCT6A2P (chaperonin containing TCP1 family member 6A2, pseudogene)
- CEP135 (centrosomal protein 135)
- CHD1 (chromodomain helicase DNA binding protein 1)
- CICP16 (capicua transcriptional repressor pseudogene 16)
- CICP27 (capicua transcriptional repressor pseudogene 27)
- DCAF16 (DDB1 and CUL4 associated factor 16)
- DCP2 (decapping mRNA 2)
- DFFB (DNA fragmentation factor subunit beta)
- DNMT1 (DNA methyltransferase 1)
- E2F2 (E2F transcription factor 2)
- E2F3 (E2F transcription factor 3)
- E2F5 (E2F transcription factor 5)
- EPB41 (erythrocyte membrane protein band 4.1)
- EZH2 (enhancer of zeste 2 polycomb repressive complex 2 subunit)
- FAAP24 (FA core complex associated protein 24)
- FANCA (FA complementation group A)
- FANCD2 (FA complementation group D2)
- FNBP1P1 (formin binding protein 1 pseudogene 1)
- GMEB1 (glucocorticoid modulatory element binding protein 1)
- GNL3L (G protein nucleolar 3 like)
- HNRNPA1P49 (heterogeneous nuclear ribonucleoprotein A1 pseudogene 49)
- HNRNPU (heterogeneous nuclear ribonucleoprotein U)
- IL9RP3 (IL9R pseudogene 3)
- IREB2 (iron responsive element binding protein 2)
- KDM2B (lysine demethylase 2B)
- KNTC1 (kinetochore associated 1)
- LBR (lamin B receptor)
- LHX4 (LIM homeobox 4)
- LMNB1 (lamin B1)
- LRRC37A9P (leucine rich repeat containing 37 member A9, pseudogene)
- LTB4R2 (leukotriene B4 receptor 2)
- MAPKAPK5 (MAPK activated protein kinase 5)
- MBTD1 (mbt domain containing 1)
- MDM4 (MDM4 regulator of p53)
- MPHOSPH9 (M-phase phosphoprotein 9)
- MRE11 (MRE11 double strand break repair nuclease)
- MSL2 (MSL complex subunit 2)
- N4BP2 (NEDD4 binding protein 2)
- NOM1 (nucleolar protein with MIF4G domain 1)
- NUCLEOLINP1 (nucleolin pseudogene 1)
- NUP210 (nucleoporin 210)
- ODCP (ornithine decarboxylase pseudogene)
- OSTCP1 (oligosaccharyltransferase complex subunit pseudogene 1)
- OTULIN (OTU deubiquitinase with linear linkage specificity)
- PHF6 (PHD finger protein 6)
- PLCXD1 (phosphatidylinositol specific phospholipase C X domain containing 1)
- PMS2P3 (PMS1 homolog 2, mismatch repair system component pseudogene 3)
- POLE (DNA polymerase epsilon, catalytic subunit)
- POLR2D (RNA polymerase II subunit D)
- PPM1D (protein phosphatase, Mg2+/Mn2+ dependent 1D)
- RNF169 (ring finger protein 169)
- RPL23AP64 (ribosomal protein L23a pseudogene 64)
- RPL32P3 (ribosomal protein L32 pseudogene 3)
- SEPTIN14 (septin 14)
- SIN3A (SIN3 transcription regulator family member A)
- SLC35E2A (solute carrier family 35 member E2A (pseudogene))
- SMCHD1 (structural maintenance of chromosomes flexible hinge domain containing 1)
- STAG2 (STAG2 cohesin complex component)
- STAG3L5P (STAG3 cohesin complex component like 5, pseudogene)
- STK26 (serine/threonine kinase 26)
- STK4 (serine/threonine kinase 4)
- SUZ12 (SUZ12 polycomb repressive complex 2 subunit)
- TATDN2P2 (TatD DNase domain containing 2 pseudogene 2)
- TDG (thymine DNA glycosylase)
- TET3 (tet methylcytosine dioxygenase 3)
- TFAP4 (transcription factor AP-4)
- TMED8 (transmembrane p24 trafficking protein family member 8)
- TMEM170A (transmembrane protein 170A)
- TMPO (thymopoietin)
- TOP3A (DNA topoisomerase III alpha)
- TSSK4 (testis specific serine kinase 4)
- UBXN7 (UBX domain protein 7)
- USP49 (ubiquitin specific peptidase 49)
- VHL (von Hippel-Lindau tumor suppressor)
- XRCC2 (X-ray repair cross complementing 2)
- YY1 (YY1 transcription factor)
- ZNF101 (zinc finger protein 101)
- ZNF107 (zinc finger protein 107)
- ZNF169 (zinc finger protein 169)
- ZNF321P (zinc finger protein 321, pseudogene)
- ZNF431 (zinc finger protein 431)
- ZNF445 (zinc finger protein 445)
- ZNF669 (zinc finger protein 669)
- ZNF714 (zinc finger protein 714)
- ZNF724 (zinc finger protein 724)
- ZNF786 (zinc finger protein 786)
- ZNF8 (zinc finger protein 8)
- ZNF852 (zinc finger protein 852)
- ZSCAN29 (zinc finger and SCAN domain containing 29)
